Organism: Homo sapiens
Source: Harmonizome dataset GeneRIF Biological Term Annotations
Set type: biological term
Association: gene-biological term associations from literature-supported statements describing functions of genes
Measurement: association by literature curation

Genes (18):
AKT1, AKT3, CADM3, EDN1, FHL3, HSPA1A, HSPB1, MIR200A, MIR21, MSH2, PDCD4, PIK3CA, PRNP, PTBP2, SIM2, TGFB1, TNF, TP53

Set: t98g
Human, Caucasian, glioblastoma cell line. (Experimental Factor Ontology, EFO_0002085)
